GABPB2 (GA binding protein transcription factor subunit beta 2)
Homo sapiens, RegNetwork

Targets (1):
- RPS3A (ribosomal protein S3A)
